Organism: Drosophila melanogaster
Source: Alliance of Genome Resources disease annotations
Evidence codes: IEA electronic annotation

Associated genes (5):
- Mer (Merlin): implicated via orthology, IEA based on NF2 (Hsa), Nf2 (Mmu)
- Bap111 (Brahma associated protein 111kD): implicated via orthology, IEA based on SMARCE1 (Hsa)
- Su(fu) (Suppressor of fused): implicated via orthology, IEA based on SUFU (Hsa)
- Pvf1 (PDGF- and VEGF-related factor 1): implicated via orthology, IEA based on PDGFB (Hsa)
- Pten (Phosphatase and tensin homolog): implicated via orthology, IEA based on PTEN (Hsa)

Disease: familial meningioma
Identifier: DOID:4586
Parent terms: is a meningioma; is a Hereditary Neoplastic Syndromes
